larval abdominal 5 anterior commissure
Drosophila melanogaster, FlyBase phenotype annotations (phenotypic class, or the anatomical structure affected)

Any larval abdominal anterior commissure (FBbt:00001110) that is part of some larval abdominal 5 neuromere (FBbt:00111037).

Identifier: FBbt:00001115
Parent terms: is a larval abdominal anterior commissure; part of larval abdominal 5 neuromere

Genes whose perturbation gives this phenotype (1):
- pnt (pointed): pnt<Δ56> PMID:8244007; pnt<Δ18> PMID:8244007
